# AT5G66940 binding targets (part 2 of 3)

Organism: Arabidopsis thaliana
Source: Plant Cistrome DAP-seq (O'Malley et al. 2016)
Assay: DAP-seq on native, methylated leaf genomic DNA
Peaks: 23854
Target rule: peak summit from 1,000 bp upstream to 200 bp downstream of the gene start

Genes with a peak near their start, continued:
AT5G34882, AT3G32130, RUXF, DPE2, AT3G19850, AT1G33440, AT1G50110, AGP12, AT3G59450, AT4G32920, AUG2, TRM24, NRT2.3, LPPepsilon2, AT5G44350, AT5G16450, AT5G61520, AT4G16090, AT3G60800, AT3G57800, AT5G42940, AT2G48090, CYCD3;3, AT1G64235, AT1G08890,
GTL1, GSTU26, AT3G09040, LSP1, AT2G46550, AT4G36460, LSH2, AT4G25835, AT4G11521, AT5G41960, PGL4, NTMC2T6.1, MTO3, SEU, AtCDC48C, AT3G58290, LBD15, SHT, AT1G05550, PDLP7, AT1G48970, AT5G54240, AT4G15160, CYP81D4, PFK7,
AT3G46720, TT7, AT1G28040, AT4G01671, AT1G06610, AT3G57930, AT5G49850, AT4G05370, AT5G28620, AT2G20597, AT2G21670, AT4G19760, EXO70H4, AT1G09880, AT4G11680, AT1G69580, AT4G19570, AT5G43401, RTFL18, LCR2, AT2G37362, AT4G30260, AT2G18240, PRA1.B6, AT3G59460,
AT3G56470, AT5G16460, AT3G49820, AT5G62260, HMG2, EXT12, AT1G34047, AT2G24040, ARF3, AT4G13710, CSD2, EMB2794, AT5G19710, AT4G07524, AT3G28250, AT3G59340, AT4G11550, AT2G36140, AT1G26180, SDF2, AT5G50410, AT5G40620, PAP19, AT5G59110, RPS28,
CYCT1;1, AT1G62320, AT4G08170, AT2G03780, SHP1, AT5G06470, C/VIF1, NCS1, RPB5E, AT5G35690, AT3G52610, AT5G11460, AT5G10580, TRM31, CENP-C, PFN2, AT3G13433, AT2G39725, AT4G23610, AT3G54500, AT3G15351, AT1G51130, AT2G24545, AT4G30790, AT1G30470,
AT2G23360, AT3G06145, NAC005, AT3G33528, CAD6, FLA8, AT5G45320, AT3G53820, AT3G52285, GRF9, GLR2.4, EMB2296, AT1G07760, TAR2, UBQ1, AT2G36950, AT3G61962, AT1G23270, AT1G02360, CA1, AT1G60680, AT1G28750, AT2G25690, GolS3, AT5G41908,
AT2G18910, AGL65, EMB3006, AT1G22610, AT1G33900, AT4G19220, AT4G30330, AT1G54310, UBC22, HSF4, AT3G50810, NUDX25, CYP71B8, AT1G49420, AT2G20170, AT1G63640, LHT2, AT1G29820, DUF9, ROPGEF13, BGAL2, AT3G03930, AT3G11230, ASHH1, AT3G32036,
AT1G26610, AT1G35190, alpha-ADR, AT4G00840, AT2G03822, AT1G33780, AT1G32090, AT1G68980, AT5G12970, PUB43, SPDS1, NF-YC5, AT2G18360, AT1G48170, GRF6, AT5G03180, AT1G19000, NTMC2T6.2, AT1G71828, AT3G62270, sks17, AT1G33475, TSM1, AT2G28310, AT5G47730,
LBD7, AT3G30345, AGP6, 3BETAHSD/D1, AT5G41350, AT3G61610, AT1G06890, SNF7.2, AT1G32460, AT5G38005, OFP16, ACR8, CRF6, AT5G58375, AT1G78520, AT3G53390, AT1G07728, AT5G62910, AT5G24355, CLA1, SCPL34, AT5G22190, LCR80, AT5G38010, AT3G49115,
TGA1, AT3G11600, AT2G32487, NET1A, AT3G07290, AT1G04985, CRF8, ZW18, AT2G32850, AT1G63855, RCAR1, AT2G07362, AT3G25790, AT3G27400, CYP706A6, AT5G09345, AT3G06142, AT3G44220, AT5G47800, AT1G63830, AT3G07025, EOL1, emb2171, ZF3, AGP20,
ILP1, AT5G14480, AT5G48630, AT4G33290, AT4G29650, AT5G03020, BRD4, AT2G27520, VAP27-2, ACT12, AT5G59330, PUX4, SC3, AFP2, AT5G64950, AAE17, AT5G28300, AT2G43090, AT3G12040, AT1G09812, AT3G20270, AT4G31000, MMD1, AT5G51800, MIR824,
AT5G11990, TCP15, AT1G74120, MKP1, cwINV6, AT3G07930, AT3G25150, AT5G24390, AT1G77670, AT5G15670, AT1G43666, MIR166e, AT1G18871, AT1G53023, RBP47C, AT5G07475, AT1G10530, AT4G17960, AT2G07190, AT3G56720, AT2G40440, AT5G01050, AT1G33250, ABCG21, scpl47,
AT1G05520, AT1G68970, AT3G16940, AT1G25500, BLH11, TADA, ACLB-1, ANNAT3, AT3G11690, AT5G17590, AT1G36350, MAPR2, AT3G17560, HIS4, AT1G36622, AT2G39950, AT2G39240, UBP19, GLR2.7, AT5G40600, AT4G13180, AT3G54830, FDH, AT5G05530, AT5G19130,
AT3G03726, AT2G25970, AT4G11950, ORC3, AT1G59453, CTR1, AT5G24735, MC9, AT5G37530, AT3G55605, LCR17, AT4G01455, AT3G14431, AT1G05340, AT5G35525, AT3G04000, AT2G16340, AT5G38212, AT3G18670, AT5G63260, DMT2, HUA1, ZFN3, EFS, AT3G50050,
AT3G29830, EVE1, SFH3, AT1G29560, AT3G06340, AT5G46560, LOG5, AT3G02710, AT1G53282, AT1G09440, NF-YB11, BBX14, AT5G59732, CDC20.4, LETM2, AT1G72720, AT2G33720, DA1, ALL1, AT4G12820, AT5G56890, AATP1, AT5G05220, AT2G40500, AT1G63295,
CRR6, AT5G11780, CYP51G1, AT1G21990, AT5G41730, EMB2217, AT1G01640, AT5G58340, AT1G07650, TOPP6, AT5G49280, AT5G44720, AT4G05632, AT1G09320, AT1G61165, AT5G46150, AT4G13580, AT1G79030, AT3G13180, AT1G78810, SOB5, RSR4, AT5G05790, RHS19, AT2G31540,
GUS2, APO4, AT3G25700, AT5G44940, PIF7, AT2G05580, STP4, AT5G47180, AT4G13130, GR-RBP3, AT2G03937, AT2G24880, AT3G59020, FUS3, AT1G14390, AT3G14430, AT3G21390, AT1G59550, LCR57, AT2G19540, AT4G23120, AT1G72210, AT1G70250, AT5G60610, AT1G26930,
GLIP4, AT2G41233, ACBP1, AT3G56510, AT3G52941, AT4G22770, AT1G21510, AT1G55270, RHS8, AT5G48175, MYBC1, UGT73B2, AT5G64401, AMT2, GH9B6, HCT, AT1G60640, AT3G58770, AT1G21000, AT5G48460, MTHFR2, RPK2, IQD13, AUR1, AT5G17073,
AT5G28237, AT1G18415, AT4G15690, AT5G54720, ARF13, AT4G12690, AT4G28650, AT1G02110, LETM1, AT1G72800, AT2G16019, AT3G63020, DIR1, AT1G01073, TRM15, AT5G26848, AT2G34040, MIR822, AT4G39900, HSPRO2, ABCD1, SK 11, EMB3123, CRY2, XTH14,
AT3G53590, HAG2, AT2G20616, AT1G29790, AT3G27835, ANL2, TRIP-1, ACR5, AT5G65005, ECT4, ANTR2, AIR3, PMH2, AT5G11240, AT1G54730, ECIP1, NIMIN-2, EDL3, AT2G41170, AT3G45180, TCP9, MYB119, SEC, TCL1, CEL2,
AT1G15160, CDPK9, AT1G60060, GRXC1, AT4G05540, SHN2, AT4G39840, AT4G32600, AT1G53285, CYS2, AT1G15760, AT5G55140, AFB4, AT4G22520, ATBFRUCT1, AT2G21640, AT3G17740, AT2G36881, SNC4, AT5G17847, NAI1, AT4G27050, SZF1, AT3G20340, AT5G03330,
AT2G46360, AT4G00305, AT4G05170, AT4G39810, AT2G44130, AT3G28190, TCH2, AT1G06149, AT1G30016, AT1G27210, scpl10, CYP71, AT4G00130, VPS41, TRFL5, POP2, AT4G19450, AT3G15450, UTR2, AT5G28040, APG3, AT1G27290, AT3G01860, AT4G00270, SS3,
AT5G25510, AT1G76910, AT1G13630, PP2-A14, GH9C2, AT5G40490, C/VIF2, RPAC43, PTAC7, ERF8, MYB100, AT1G11970, AT2G44255, LCR84, AT2G22520, AT5G01470, CLE7, AT2G31110, AT5G04267, AT3G58380, PERK1, FtsHi1, VIM5, AT5G05310, EMB3012,
AT3G07710, AT3G15260, AT4G34881, AT4G01985, AT5G44306, PRK5, ABCC5, AT3G01960, ARLA1A, AT5G01720, UBP20, PS1, AT5G57580, AT3G02480, AT2G45126, AT3G22870, AT2G34123, AT1G28740, ALDH3H1, AT5G07322, UBP16, AT5G04750, EMB3011, AT1G26558, SUVR2,
AT4G24565, ABCG3, AT2G25730, AT1G22440, AT2G33840, AT5G37478, EMB3113, MYA1, VAR1, AT3G60980, AT3G61820, ALMT9, AT3G13700, AT4G23110, AT1G72140, AIG2, NdhN, AT5G07260, AT3G06660, AT5G45000, AT4G21366, AT2G32315, AT1G01840, AT4G12060, CRN,
AT1G26850, AT4G36190, AT4G16770, AT4G14160, AT2G43990, AT1G24420, MBR2, AT5G53410, AT2G28810, AT5G57035, AT1G52420, AT4G20430, PEN1, ATSK12, FLC, GTE7, AT5G41470, WRKY28, SAL1, AT5G35695, AT3G13000, MYB47, AT4G15080, RAD9, AT3G03270,
AT5G40640, CSN6A, AT5G17980, AT3G32180, AT3G28899, AT2G43480, AT2G31480, AT3G50180, TLP1, AT5G42053, GAUT13, ADF5, FBA4, ARGAH1, CEF, AT1G66080, AT3G18680, 3xHMG-box1, AT2G05910, ESP1, AT2G02890, AT2G22482, PP2-A1, AT1G17090, AGF2,
AT2G14830, AT2G18370, HSP81-3, ARF2, AT2G28430, OS9, AT3G62040, AT4G27435, AT1G22930, TAS1C, AT5G01850, WAK5, AT1G68710, AT1G61350, AT1G62050, AT1G53400, AT3G32940, AT1G50830, PEX22, AT2G30020, AT3G15610, AT1G64290, AT4G33370, AT5G38760, AT3G48440,
TTL1, PHYB, AT5G06685, AT3G01380, PHT1;3, AT5G35560, VPS34, AGL66, HIPP20, AT2G27310, SULTR3;4, AT4G24140, AT2G30350, RGP1, AT2G40120, AT3G63340, RCY1, AT5G02021, AT1G12930, GATA27, AT3G57210, AT5G42170, AT3G25190, AT1G01240, MEE47,
PIN6, AT4G36600, HL, GRF2, AT1G03220, AT3G17800, HSP1, AT1G13480, AT3G44150, AT5G39380, AT1G45010, PBB2, AT4G39860, SERK2, SUVH1, PIP5K9, AT5G35180, LFY, AT1G21960, SCL1, LIP1, AT5G58030, DGK5, AT4G35810, AT1G73130,
MIR829, AT5G22730, AT4G37520, AT4G11450, APT3, AT2G28480, AT4G08260, AT4G31248, AT5G62576, TIC55-II, FED A, AT1G68140, QRT3, AT3G47800, CYCD3;1, AT3G32160, AT3G02330, AHL22, AT1G29120, AT5G63180, AT4G14740, CHX24, AT5G11360, AT4G17620, AT1G27250,
AT5G58120, AT1G79420, UCC2, ARR7, AT5G35970, AT1G80870, AT1G21835, GRF3, LCR7, CIPK23, AT2G33360, COL2, APT4, BRCA2(IV), RABA5E, AT3G13990, AT3G52490, AT5G38780, SWEETIE, TIR1, GSTU13, AT5G46874, AT4G02540, AT2G15440, AT1G13485,
AT3G08762, AT2G29995, AT1G60900, ADF1, AT5G45310, MYB13, AT2G35580, LCR12, SR34b, AT5G16590, AT1G44030, AT5G65320, AT2G27650, AT5G47790, AT4G33170, LHW, AT5G03250, AT5G35735, GS2, RTFL21, AT1G14710, IAA16, RKL1, AT4G22513, AT2G34238,
AT5G28690, AT1G69860, AT2G23700, AT1G14600, AT2G37555, AT5G11910, AT1G72580, ALDH12A1, MYB30, SAP130a, EMB2719, AT1G61090, UBP18, AT3G10526, CYP81D5, RGF8, AT5G48680, AT2G13690, AT3G28950, AT2G14440, AT3G49540, AT4G32160, AT5G13181, RIP4, AT2G17140,
AACT1, UCP5, AT5G05300, MES16, AT5G26190, AT3G43150, AT4G04670, EMB1467, AT1G55590, AT1G01830, TAT3, RTL1, AT3G22090, AT1G06020, AT5G15790, CARB, AT3G60690, RSZ22a, AT1G49790, AT1G01390, SPPL4, AT4G30250, AT1G35150, AT5G35430, UBP21,
CIP111, AT5G49610, MEE44, AT1G70000, AT4G00985, NET2D, UMAMIT40, AT1G25230, AT1G42980, PBS1, AT3G22810, AT4G01960, ATCOAE, AT1G26970, AT1G65690, sks4, AGP31, AT1G11120, XTH11, CK1, CCH, AT5G18403, AT3G50808, MIR166b, AT3G50925,
AT4G10265, AT1G49610, AT1G47330, AT-HSFB2B, PDLP1, AT5G08780, AT5G56920, AT1G15450, HISN6B, MSL9, AT5G57181, AZG2, AT1G58090, AT5G08480, AT1G50670, ATB' DELTA, PP2-A10, COR27, AT1G56210, AT1G49500, AT5G06810, AT3G17190, RMA2, AT3G50390, GNA1,
AT5G40250, AT3G55940, HIT3, NPX1, AT2G27730, AT5G18230, AT3G17750, AT3G13277, AGO4, AT1G14688, BRCA2B, AT5G66500, AT4G30620, AT1G30830, DSEL, AT3G26820, AT5G52850, AT5G65920, BAM2, AT2G45540, AT3G14075, AT2G17305, AT5G46650, AT4G36520, AT5G64341,
CYP76C5, LrgB, AT5G50040, AT4G12140, RABA4C, AT5G59480, AT1G04900, GolS4, HD1, ECA4, WRKY4, NPGR2, AT2G01370, SHP2, AT5G52760, AT1G18810, AT5G25360, AHP2, AT5G26770, AT1G55800, SS2, AT1G77910, AT4G29790, AT2G29810, AT3G22550,
AT1G52050, AT5G48605, AT3G07500, TK1a, AT1G69790, AT3G17400, AT3G09800, AT1G03370, UBC31, AT3G05050, AT4G30770, AT2G25565, PMI15, ASPGB1, SUT4, RHD6, AT2G32200, AT3G62820, AT3G44430, AT3G48480, NDL2, MGT10, AT5G62900, AT3G47120, PUX1,
AT5G15820, AT1G63730, AT1G58070, CO, AT1G75180, AT1G16870, AT3G16180, CYP98A9, AT4G35370, EXL2, NG1, WRKY62, AT2G24755, AT3G07720, AT5G49320, AT1G64610, AT3G54570, PAB1, AT5G07710, AT1G34560, PIRL6, FAS1, AT4G31240, AT3G50651, AT4G17360,
AT1G12423, TPS10, AT5G60400, AT5G40520, LAG13, AT5G13760, PHB3, AT3G28243, AT3G57160, PUP2, AT2G34150, GSL12, AT4G12917, sks18, CYP714A2, SAC3A, AT2G33490, AT5G02910, AT5G39090, BSK8, PDF2.1, AT2G35733, WOX7, AT1G78250, AT4G12405,
MAP65-5, TPS1, TFL2, CHR4, AT2G25590, UMAMIT8, AT1G14580, AT2G16405, NAP, FKD1, CDC48, AT1G49960, PAB5, LOG3, AT1G12760, AT2G34670, AT3G14475, SKU5, AT5G09460, ALDH10A8, BRL1, HHP1, scpl17, iqd2, LBD39,
PBL1, AT4G02910, AT1G24210, AT3G51070, AT2G40290, AT2G44930, AT2G37110, MEKK1, CSDP1, SQS1, AT1G14686, AT5G66430, AT1G22420, NAC085, AT1G47900, AT3G09160, AT5G67090, AT4G19940, AT5G57123, AT4G36840, AT7SL-1, AT5G27690, ACS10, AL7, MT2A,
AT3G08610, AT1G62060, TRFL6, AT4G01400, AT5G23405, HB-1, AT4G29950, MES7, AT5G62820, AT3G09970, AT5G58640, AT2G13450, GDU6, KRP6, PUB13, CCR1, AT2G35280, GAI, AT5G08400, AT4G05523, AT5G43790, AT5G03775, SRP3, AT2G35880, SETH3,
AT4G03260, STH, AT3G06435, AT3G56480, AT4G15242, AT4G40080, AT5G20610, AT4G09190, AT2G24060, ABCI9, TCP24, AT5G66580, AT5G43455, E2F3, AT1G18773, SUF4, ROPGEF8, AT4G30500, MEE55, ERMO2, AT3G23170, CYP78A9, AT5G38960, AT5G60710, AOS,
AT1G66880, MPK14, CS26, AT1G47915, AT5G35940, AT5G18470, AT1G64355, MYB109, AT2G24592, AT4G26830, AT1G43171, AT5G21970, MIR837, AT5G16520, MBR1, ORP4A, UGT78D1, AT2G06420, AT3G23960, AT5G63905, WRKY32, AT3G02770, AT2G20618, AT4G39820, AT4G35850,
UGT76E1, LCR59, IM, AT1G61255, AT4G08530, AT1G77060, ACS4, GLU2, AT1G17780, AT2G22460, AT1G22700, AT5G56990, EHB1, BS1, STN1, BGLU7, CP31B, TBP2, AT2G36916, AT4G11990, AT5G38790, AT2G24700, G1, AT2G33435, AT3G58310,
CRK36, AT5G59080, AT4G32265, AT2G26882, ARI10, AT3G61700, AT5G24010, AT5G58950, AT3G63006, VDAC2, AT4G27595, AT1G62181, P4H13, AT4G20980, AT4G12360, EIF4A-2, AT2G28320, AT3G25750, AT1G64620, AT4G08868, BRG2, AT3G49060, SNOR95, AT4G19740, BBX16,
NAC028, EXO70F1, AT1G04684, AT3G52072, CHIL, AT4G18180, AT4G32970, AAE16, RABA4B, AT4G32950, AT4G35360, AT4G39290, AGL8, PRXQ, AT3G51720, AT1G15740, NDB4, AT1G29160, PPC1, SRG1, AT3G22520, CYP708A2, RBL2, AT3G62080, AT2G02720,
AT3G09162, AT4G05260, AT4G08570, AT1G70200, CYP705A12, AT5G10310, KTI1, SIGA, AT1G56415, HEMG2, AT2G19360, NdhU, GEX1, PKp3, ECT2, AT3G10330, AT4G09360, PLC1, AT5G26090, AT5G59105, AT3G14840, AT1G30080, AT4G34320, CAMBP25, AT5G16070,
RLP56, AUG7, AT4G38730, AT5G26730, PD1, AT2G03933, AT1G70780, AT3G10610, WRKY30, AT4G37022, AT1G75800, AT4G26120, AT5G55100, AT5G05830, AT3G49055, AT4G04078, DXPS1, AT3G24110, AT1G80510, AT1G48040, AT1G77580, emb1381, AT5G37900, BON2, AT5G18420,
PUB23, LCR49, DGL, AT5G10235, AT5G03905, AT5G65220, AT1G66070, HTA2, ST2A, AT5G18260, AT4G26040, XCP1, AT5G41761, FRS7, AT3G57250, ENODL16, AT1G36925, AT1G34640, NAC095, PME3, AT5G64572, AT5G08520, AT5G24250, AT5G19875, RD21A,
AT3G15909, AT1G33100, AT5G54067, AT3G61010, AIP2, ATSPS4F, PGL34, RR22, AT3G07760, AT4G20930, EP3, SDT, IDH-IV, AT1G61890, RSL4, AT1G11185, ABCA12, AT3G25460, AT3G20200, AT1G77400, ROC7, AT2G42100, GSH1, AT2G24945, RAB8,
AT4G28815, ELF4, AT2G18590, AT1G28190, AT4G23050, cPT6, AT3G55960, AT5G16610, GLN1.3, KNAT4, SYP31, ERF1-3, AT1G33770, AT5G43450, MIR862, AT2G45460, SCRL17, AT5G48650, IBR5, AT4G37860, AT4G32000, AT2G44280, B120, AT2G34190, AT4G11170,
AT1G35537, AT5G58784, AT5G44569, AT5G60590, AT1G29785, AGP27, LCR81, PSAD-1, MYB101, AT1G06700, AT4G27745, EDA11, AT1G29670, AT1G62790, AT4G28840, AT5G57330, AT5G56260, AT5G22140, ACR4, AT1G68920, FAC1, AT1G29980, AT1G80620, AT5G53030, AT1G07850,
AT1G14180, RAD23D, AT2G40233, LEA14, GGT3, AT1G63740, PHT1;2, UMAMIT21, AT5G45745, GPT1, AT4G13630, EDA32, RTFL10, PAP17, AT1G16520, YAB2, LUH, PHT1;5, BGLU10, FAF3, AT4G10890, AT5G45540, AT1G06590, AT5G24460, AT4G39790,
LYK3, AT1G51200, AT3G60320, AT2G40116, AT5G24940, AT4G04953, NF-YA6, FRS12, RAD51C, AT1G15420, AT1G04570, PIMT1, AT5G56430, AT4G11910, CPI1, WRKY65, AT4G27660, AT5G20810, KAT1, AT1G55530, YSL8, BZO1, WRKY15, AT1G06475, AT1G18290,
AT5G38070, AT2G36650, AT1G19550, AT3G27590, AT3G22540, AT1G68960, CDPK2, Hop1, DPMS3, AT2G44760, CSY2, AT5G15845, AT3G26747, AT1G08910, AT5G17840, NPH3, AT5G14350, AT5G20700, AT5G02480, AT1G74510, AT3G20730, CRR3, CLE17, AT1G24200, AT5G53050,
AT4G24060, AT2G34320, GSTT2, AT2G31140, AT5G47060, PTM, EMB1865, AT4G19670, AT3G20365, CYP715A1, LPP4, emb2731, AT5G38650, AT2G19160, AT3G24542, AT4G22212, AT4G39830, MSD1, AT4G37240, AT2G46787, AT5G60470, NAF1, AT1G56660, MYB69, PXMT1,
AT1G80690, AT3G54680, AT1G11710, AT5G13970, AT2G36710, IDD14, GF14 PHI, GBF4, AT3G58800, AT1G77885, HAB1, LTL1, AT2G32235, GAUT14, AT1G66460, AT3G24610, MIR398a, AT3G55420, AT4G18422, AT3G58420, AT4G02630, FATB, AT3G22104, PDLP6, AT4G09880,
AT1G59660, VAMP725, AT3G26935, ABIL2, AT5G51270, Rap2.6L, AT2G41980, Fes1A, AT2G42690, MUR4, P4H5, AT2G27850, AT5G22930, AT3G29797, AT3G28770, ZR3, AT1G36100, AT1G76880, HAI3, AT3G11850, AT1G73660, AT2G46100, AT5G18950, PHT4;2, AT3G14360,
CDPMEK, MS5, AT4G32030, AT1G11030, HVA22B, AT4G19460, AT2G04500, IDD4, AT1G14770, EXO70H5, MIOX5, AT3G19070, HTA6, NDA2, RGLG2, SYP124, AT5G22990, AT4G32670, UGT78D3, AT5G13980, SD2-5, EIL3, AT5G03445, ASP3, AT1G12805,
SERK1, AT1G52857, LUL3, CKS, AT2G24440, AT3G15980, AT3G29255, IRT2, AT3G59730, AT4G15420, LCR62, MYB9, AT1G61320, Fh5, AT3G54120, AGL24, AT3G09250, scpl39, AT3G22620, SOS3, ASG5, ATH1, AT1G55220, SMU1, SK16,
AT3G11180, PWP2, AT5G08180, AT5G42770, AT3G26510, AT2G01680, AT1G75891, XPO1A, RABB1a, UBC25, AT4G26280, AT1G36240, DGK2, AT1G77150, SAC51, AT5G43210, FIM1, AT1G15860, PIP5K2, ARF4, BAT5, AT2G18780, AT4G29200, AT5G34930, GLU1,
ALIS1, AT5G12440, AT5G48640, AT4G21870, AT5G16720, AT3G13650, AT1G62270, IAMT1, AT5G66560, RALFL3, AT5G02435, TPS2, AT3G01175, PLA2-ALPHA, AT5G47980, AT1G55550, AT3G49950, AT2G01210, AT3G62900, HAM1, AT3G60075, AT2G16980, XI-I, AT2G03932, CYP94B3,
ALN, TMK1, AT5G52700, ABA1, AT1G33870, ATBRXL2, AT2G26270, AT3G49800, MSL5, CIPK15, NAK, AGD13, AT2G04675, AT1G73900, AT3G14100, ACHT5, APY1, AT3G12620, PAC1, NAC083, IPT1, G6PD2, AT5G03980, TIM17-2, AT4G14320,
ABCA11, AT4G27560, AT1G27595, AT2G22345, UGT76E2, CYP71B36, AT4G14200, BLT, AT1G30070, DAR6, CRCK2, PAP29, ACA2, RABG3d, HVA22F, AT1G48530, AT5G59760, AT2G30115, AT1G32020, AT2G18162, AT4G37290, AT3G09630, FOLB3, PEX19-1, AT1G77830,
AT5G52660, AT3G45570, AT1G22110, MAC3A, AT2G44000, AT3G25640, UMAMIT20, AT3G62060, SLD1, AT4G16560, PAH1, AT3G02070, AT4G00893, SEC8, AT3G61825, UGP2, CHX10, AT5G18460, AT3G05746, CAD1, CRF2, AT1G06170, AT1G56150, AT5G41580, AT3G46700,
AT5G39450, AT5G43000, AT4G16580, AT5G01950, AT2G23120, XTH32, AT4G19060, AT-P4H-1, AT2G22941, RGF7, BSL2, AT1G13920, GATA6, MSL6, NDPK2, AGL95, AT2G18876, PSK4, scpl14, AT4G22280, AT3G48205, AT2G21220, AT1G53625, AT5G49140, AT2G03931,
NUDT18, AT1G63300, AT3G56370, AT4G23770, SPC98, MIR157a, AT5G12420, AT1G75230, AT2G01710, AT2G24680, AT4G29640, FRA8, AT5G39850, AT5G37960, AT1G55950, AT2G19880, AT3G12210, AT5G43680, AT4G37880, AT5G59770, AT2G25670, AT1G53039, AT3G58877, AT5G09720, ZFP8,
eIFiso4G2, AT5G44582, ARF14, LACS9, AT2G19700, AT3G19030, AT4G16080, AT3G15578, UMAMIT45, BOP2, EBS, AT1G23149, AT2G24370, AT5G60720, AT5G55440, FWA, PEX5, ZEU1, DELTA-VPE, AT3G15750, AT4G26540, AT1G75890, EXPA15, AT3G15910, AT3G25610,
AT2G18938, AT5G65660, AT4G15650, AT1G72960, XTH9, emb2742, SWEET13, CSLC12, GLTP2, TCH4, AT1G53705, AT3G45230, AT1G63420, AT2G26860, M17, EMB2769, AT2G20784, PRK4, AT4G22350, DEK1, LCR41, AT2G40745, SD1-29, AT3G47980, PRL,
LAC13, AT5G64710, AT5G04160, AT2G02400, c-NAD-MDH2, AT3G27040, AT4G28920, TOP1ALPHA, AT3G60260, AGO9, AT5G58410, AT4G18000, ELO1, AT3G49650, AT2G17845, EML2, IQD6, EMB1444, AT5G41440, AT5G17233, AT4G15061, AT5G15560, AT3G33530, MAN1, AT4G31100,
GSO1, AT3G51930, GSL05, AT1G04290, AT4G16807, AT2G31590, AT5G65980, BGLU16, AT2G40570, AT3G16820, AT5G10650, NF-YA5, BSK5, AT2G27140, PAG1, TBL22, DREB19, AT3G59080, AIRP2, AT1G06690, PRR3, AT4G10390, AT3G24518, TAS3b, TAS1A,
AT2G31370, AT3G25030, AT1G79990, MAP65-4, AT5G37220, AT5G56570, Iqd4, POLGAMMA2, PUM4, AT2G43340, HSFA6B, CLH2, AT4G24430, IAA18, AT2G44250, AT3G28610, AT5G26260, AT1G32360, AT5G01660, LPR1, CALS1, BBX17, AT5G07420, MIR172d, AT2G20723,
AT2G34890, AT2G19120, AT5G41970, AT2G41800, AT3G07890, JAL34, p24delta5, AT1G20135, AT1G65250, AT4G24050, AT2G14690, AT2G33400, AT4G15830, AT1G48670, AT1G67325, AT1G15240, ZPR1, AT3G48540, AT1G11362, AT4G30630, AT2G34540, AT2G28401, RABG3B, AT5G43535, AT4G27620,
AT3G59950, NST-K1, FPS1, NodGS, AT2G02600, AT2G16210, VDAC5, DPA4, ABCB24, CH1, ATTPPA, AT3G04550, AT5G45973, AT3G59750, AT5G45590, AT2G25320, AT5G35170, AT2G05786, AT4G09040, AT3G55290, ATMAK3, BAG2, ARAD1, AT5G43390, AT3G11405,
ATPMEPCRD, AT5G13880, AT1G11380, AT1G60610, AT1G47317, WRKY41, scpl20, GLIP7, AT4G15140, ALDH3I1, AT5G43230, AT5G09850, AT1G09460, AT1G20800, AT3G25280, AT4G33905, CYP705A8, AT1G20680, AT4G19380, AT5G16010, AT2G48100, PRL1, SWEET12, AT3G11930, FAS2,
ATCHX1, AT5G58610, LNG1, BGLU2, AGT3, IQD29, AT3G59880, AT1G09625, CPK21, RIP2, TPK1, AT1G77160, AT5G42660, DABB1, AT4G16765, Hsp70-2, TOM20-3, AT1G47410, ECT1, AT4G39630, TLP10, AT5G66930, AT2G13463, AT5G14130, AT5G57060,
AT1G35625, MYR2, AT1G65483, AGP24, bZIP58, AT1G66420, AT1G69360, AAE12, CAT8, FLD, SNRK2.4, AT4G14450, AT5G18500, WRKY17, AT1G51290, AT2G40990, AT2G34310, AT1G31430, AT5G53750, AT1G62250, AT3G50780, BXL1, ELI3-2, AT1G70280, MYB68,
MYB62, AT1G49520, AT3G58720, AT4G14380, AT4G28150, AT2G10537, AT1G07710, SDG21, CYP72C1, AT1G66855, AT4G34555, CP12-1, DEL1, AT1G02290, AT4G20320, NADP-ME3, WRKY24, TPR12, AT3G21300, MES19, AT2G36570, TRB3, DPBF2, AT5G24000, JAL23,
AT3G21540, AT5G46200, AT1G09575, VLN2, AT2G43760, AT2G35090, AT5G57480, CYP71A25, GMI1, GGT1, AT5G53740, AT5G61120, AT4G04315, GUS3, AT2G34240, AT4G38780, MTHFR1, PECT1, SETH6, AtMT4b, AT4G24970, AT5G04460, CASP5, IDH-III, AT4G36470,
AT5G02430, AT3G26560, MRL7, AT2G44210, BGLU40, NRPB3, PHT3;3, AT4G14420, AT1G79640, AT3G29305, AT2G36290, AT1G15757, AT3G13740, AT4G17240, AT1G55475, AT5G22310, MTO1, AT1G22160, ABCG12, AT5G56460, ECT11, AT5G48020, PGL5, ARF9, AT1G51240,
OVA2, AT3G21950, GGPS1, VDD, ROPGEF2, CRLK1, AT5G66600, AT4G14000, STY1, AT4G19200, DAG1, APG2, RH8, GSTU16, TRE1, CYP71B22, SVL4, OPT3, WCRKC2, AT3G13660, AT5G15750, HEME2, HAM4, AT1G51538, AT5G23027,
AT1G47610, ARI9, AT1G76140, AT1G65160, AT3G60520, PSK6, AT2G18140, AT5G27370, PMD2, AT5G20500, AT1G68330, AT5G47400, CYP79A3P, ACT8, AT1G10610, SAM1, CLL2, NRPB12, AT4G12890, AT1G76810, AT5G67490, AT2G23321, AT1G14470, AT5G67200, AT5G46850,
AT3G05470, AT5G24600, JMJ18, XPO1B, AT5G02730, FMA, MIR160a, AT2G40560, AT5G02350, AT2G14070, AT4G32370, BNS, AT3G23320, AT1G45180, AT2G39790, AT1G77890, PME1, NAC6, AT3G57940, D27, AT3G43402, PUX3, PTB3, NTT1, AT1G77750,
ECS1, PVA12, AT3G28870, GTE6, ENODL9, CPK6, AT3G17580, AVA-P2, AT5G61330, AT1G75760, AT1G68070, ARLA1C, ATCSA-1, DOT5, AT1G79260, P5CS2, GAPCP-1, AT1G56400, ERF73, TOC120, AT4G10480, PNG1, AT2G30940, WRKY8, TOC64-V,
TRM12, SSN2, AT3G12940, AT4G35720, AT3G50120, ARF17, ROPGEF9, AT5G01740, AT1G63810, MYB6, COL9, AT1G50380, EDA14, UBP15, AT5G16470, AT4G01895, AT2G15590, AT3G55020, RGF1, AT2G05360, CYP71A21, CNGC3, GGT4, PID2, CID4,
AT1G71000, AT4G30670, IMPA-1, AT4G17215, MS1, AT1G18660, AT1G04660, AT5G60730, AT3G48185, RBOH F, AT2G30362, HB22, XPB2, AT5G40348, CAT2, ASA1, AT3G22723, AT2G30650, AT3G28715, AGP23, AT1G66620, AT1G13940, G18E, ZIFL2, AT5G25240,
AT1G77145, AT1G19430, AT3G51500, CWINV2, MAP70-5, P4H2, FTSH1, AT5G27820, AT1G02070, AT3G06410, MCM5, AT2G44670, AT3G03880, AT2G35080, AT4G09640, REV3, LD, AT1G32928, DRNL, AT2G30695, AT5G41685, AT5G22780, AT1G11112, AT1G27240, DWF4,
PKT3, AGC1.7, KUOX1, AT2G46455, AT1G26235, UMAMIT41, AT1G68238, AT3G55060, LPPepsilon1, WOX12, AT3G21410, BBX29, AT5G35950, AT2G38090, AT1G08165, THY-1, AT1G36050, UBC6, AT5G38570, AT3G49142, AT3G56760, AT1G21530, AT1G27200, AT1G50100, HAC5,
AT4G03827, REV, FQR1, CYCA2;3, AT1G53070, AT5G15260, AT5G46080, AT3G59320, PG2, GulLO6, KNAT3, AT5G45470, EIN4, AT2G34800, AT3G07210, ACA3, SYP112, AT4G35070, TBL43, AT5G06125, GSTU22, AT1G61105, PLA-I{beta]2, AT2G02170, AT1G22980,
emb2204, AT2G27560, BPS2, GPX2, PAP15, RCI2A, SHR, AT1G27330, ATSAC1, AT2G24390, AT1G70390, AT3G07810, AT4G32785, AT4G27980, AT5G02680, AT4G02180, AT1G28080, ALMT12, AT2G25360, AT5G48200, AT4G02425, AT4G39360, AT5G28262, ASHH4, VAMP713,
AT1G54850, AT1G74630, BG_PPAP, IREG2, AT3G29036, NAC090, SNOR37-2, XBAT34, AT5G63020, AT3G20920, AT4G18570, PIRL4, AT2G38710, HDG4, AT4G37510, SPPL3, AT1G29660, AT2G34186, AT1G77780, NAC073, AT2G39980, AT1G17570, WIN2, PLL4, AT3G20640,
CYCB1;5, AREB3, AT5G44550, SCPL15, NAC020, AT1G75070, AT5G18310, NAC062, AT1G51890, CCMH, AT4G13505, AT5G53690, AT5G64343, AT1G31410, AT1G24330, AT5G39480, TET6, GLR3.5, AT4G39750, AT3G13930, HLL, AT5G01881, MAN7, ELO3, AT3G44280,
AT1G67190, AT3G16350, MIR395d, AT1G06340, AT1G68500, AT4G39190, XBAT32, AT1G17145, AT2G30220, AT3G05327, AT2G33200, AT2G25790, AT4G11750, AT5G16567, AT4G11270, AT4G17486, AT5G55650, RPS4, LCR36, AOAT2, NAC100, AT1G67150, AT2G32730, AT1G29290, bHLH071,
CEP1, SCL13, SPIK, AT1G33607, AT1G33790, AT1G33710, AT1G22720, SSL1, U2.2, BZO2H1, AT1G07210, AT4G34600, AT2G35260, AT2G19796, MIR156e, PUB29, AT1G62210, RCAR3, AT4G14820, AT3G10915, AT5G25040, AT2G02900, AT3G16760, ABCA3, RKP,
BRL3, PUB17, CKI1, AT1G21660, ACDO1, AP4.3A, AT4G32990, AT3G46800, AT3G45160, HTB2, PMAT2, AT2G37600, AT1G11370, AT1G21440, EXPA14, STK, SK8, WRKY59, AT2G44198, AT2G30890, ACR12, AT3G52510, CAM5, AT2G19300, AT3G27570,
GDU4, AT5G56480, AT3G28695, AT2G21190, NFU4, AT4G27585, GLB1, iPGAM1, AT5G26912, AT5G41110, AT5G15725, AT2G24280, AHP4, DPL1, OFP7, AT1G51730, ARI8, ATG18G, AT1G13230, UBP1A, PLIM2b, AT5G23830, AT3G11402, AT3G09570, AT5G56960,
AT3G57950, PYL4, AT3G42660, AT5G22820, AT4G15990, CRD1, ATL4, PERK8, BNQ2, AT1G67050, AT3G12835, UMAMIT23, AT1G50760, GSL11, AT2G15830, AT2G19010, AT5G49470, AT3G16220, AT1G67650, AT5G40720, AT3G25120, AT1G67530, AT2G28440, PELPK2, AT3G18180,
AT2G01023, ARR11, MAPKKK6, AT5G15270, AT3G60680, AT1G53163, AT5G40860, AT5G23100, RPL, PME31, RPT6A, MYB56, AT1G08315, AT2G47120, MUB4, ROPGEF10, SCY1, AT1G77460, IIL1, AT5G60150, SULTR2;1, AT1G04320, AT4G00895, MAP65-1, AT4G32475,
AT5G22490, AT5G22090, FUT12, AT5G07330, AT5G41100, AT5G17570, AT3G26380, AT1G30972, AT4G32020, NIP5;1, AT3G06760, AT1G50060, AT1G13195, AT2G24205, AT3G22800, AT3G62422, AT5G45700, AT5G18720, MTA, AT4G19930, HAT1, AT4G25170, AT1G47497, AT1G71430, AT4G35270,
MYB20, AT3G11740, STRS2, LBD33, AT2G34910, AT3G44830, AT2G30700, AT2G35170, AT1G43690, BAN, AT1G67238, AT5G44910, ZFP7, AT2G41231, SCPL32, AT5G03310, AT2G24410, AT1G76405, AT2G22720, AT5G53486, PXY, NAGS2, TLP3, ASE2, KCS19,
RALFL33, LHCB4.3, CRLK2, WRKY3, IAA29, AT5G66710, AT1G69587, HSFB4, ATARD2, AT5G45720, AT5G04885, MIR781a, AT2G27402, AT1G45332, AT2G16575, AT1G48210, AT3G45080, GLX2-5, AT2G43320, AT5G41060, MYB0, AT1G53780, AT1G49990, AT4G13030, AT4G35540,
TBL14, AT3G12470, AT4G25980, POLD4, AT5G49050, AT3G54080, HDG11, TCP20, AT5G02550, SHB, WRKY25, HO2, AT5G49152, RHD1, NADP-ME2, SLAH1, AT4G24204, CHX3, AT4G21520, AT1G66020, ANN6, CSN6B, AT5G41605, AT5G11140, AT3G63240,
ZML2, CML11, AT2G16250, AT4G31010, AT5G18840, AT1G20170, AT1G36070, RHD3, SYTD, AT5G15880, GRF5, AT1G23150, DRIP1, AT5G01960, AT1G14630, AT3G02335, NAC057, QUL2, AT2G30450, AT3G45810, AT3G53010, NAPRT1, PIS2, AT3G25240, ERD10,
AT3G09140, RPL15, AT4G34750, KIWI, MEE21, AT1G19840, AT3G13062, AT1G56553, ATM, AT4G19360, LBD10, AT1G03040, MIR830, PROT1, KUP11, ACS7, NCRK, AT4G12580, AT2G26800, AT4G22285, AT5G55530, LCR22, ECT8, AT1G18430, SNRK2.2,
AT1G20810, AT5G16700, HB32, AT3G04860, AT3G29050, AT4G33960, AT1G69190, CBSX6, XYLT, AT5G45920, NAC3, AT1G61060, PYL11, AT1G18740, AT4G11211, AT5G26330, AT1G24000, AT5G50915, RAP2.2, CKA3, AT5G13090, NET1D, AT5G28823, SAG21, AT1G74150,
HEB1, MFDX2, AT2G16018, AT5G66658, AT2G06166, AT4G23040, AT2G03500, AT2G15730, AT1G48590, AT5G48860, AT3G10130, NAC080, AT2G40760, AT1G55960, GLR2.9, CXE17, AT5G63135, AT5G44080, AT3G49150, AT2G20320, RPN10, AT1G11220, SPX3, AT2G37440, AT3G19274,
AT1G27170, AT5G42760, SIG2, AT5G25280, DAG2, AT3G54780, AT1G52820, NUDT10, AT5G11970, AT2G01990, HO4, AT3G63450, GMII, ARK3, AT2G29300, AT5G67000, AT2G22660, AT3G50800, TRM28, SIAR1, FIP1[V], HB17, AT5G51490, AT4G15720, AT3G16800

Family: C2C2dof
Product: Dof-type zinc finger DNA-binding family protein
GEO sample: GSM1925177
